Organism: Homo sapiens
Source: ChEA3 tissue library, cervix
Content: genes co-expressed with the factor in samples of this tissue

Co-expressed genes (300):
TXNDC17, THUMPD2, ESF1, PUM3, SREK1IP1, PAG1, TEFM, CFAP68, ZNF684, CEP63, RNF111, CDC40, TERF1, LSM5, SGTB, EMC2, LYRM2, RNASEK-C17orf49, ARID4A, PPP2R3C, FCHO2, ANKRD12, ARL13B, ENY2, TFAM,
WTAP, NBN, ZNF800, ELMOD2, CCDC186, AASDH, NACA4P, ATP5F1E, LYN, TRIP11, SLC35A1, XRCC4, APH1B, METTL14, METTL5, MARCHF7, ZNF486, RPL7P33, UTP23, ATG3, AC068657.2, RPL26P35, LSM6, PTPRE, RBIS,
RPL34P6, LRRK2, CHCHD7, RPL17P44, GZF1, ZNG1B, ADGRE1, DNAJC3, LILRB4, SUPT3H, LAX1, IBSP, CTD-2248H3.1, TRNAU1AP, USP8, SULT1E1, RP11-244J10.1, IRF2, RPL17-C18orf32, CSTA, COMMD10, CCDC82, TRAPPC13, NCMAP, RPL9P32,
RBP7, RP11-745O10.4, TTC32, RNASE1, GALNT4, SDCCAG8, ACOT13, CTSH, BTK, HLA-DQB1, ARHGAP18, ING3, RASSF4, TPM3P7, NKG7, ARHGAP10, DERL2, TRMO, TIMM8B, BBIP1, NMI, RP11-567M21.3, CRTAM, CLDN16, AC009413.2,
ZNF90P1, VPS35, CD163, ANKRD49, YWHAZP5, KLHL28, POLE4, CWC22, NDUFB6, FAM204A, PPIAL4F, TUT7, TAF1B, CENPC, RSPRY1, MT1F, RP11-264F23.1, AC074117.13, AC073264.10, RP11-345K20.2, SKIL, TRMT10C, FCGR1A, AIMP1, RP11-360O19.5,
COG5, LINS1, RASA2, RP11-490K7.1, SLC25A40, RP11-668G10.2, DDX18, ZBED11, CRIPT, ZNF85, RPL32P34, RP11-685B14.1, RP11-864N7.2, RP11-732A19.1, C9orf72, RPL21P129, UBE2V2, RP11-345J4.5, RPS24P6, RP11-157L10.1, CTD-2510F5.6, HCST, SNRPB2, LAPTM5, SRRM1,
FCGR1CP, NECAP2, ZNG1E, DDX59, HNF1A, WDR31, RPL21P103, AIG1, GIMAP1, CENPCP1, RP11-389O22.4, RNF175, ZNF613, RBX1, RP11-309P22.1, METTL18, AP000568.2, PRXL2C, GPBP1, ACTR6, CTB-1048E9.7, PLA2G7, SEC22A, KIAA0586, ADAM3A,
FYB1, RPL24P4, TBC1D23, GTF2H2B, ZNF90, NPC2, JAK2, GPCPD1, SMC5, RPF2, RP11-492M23.2, HCK, POLR2K, AC009302.2, RP11-314A20.1, WNK3, C8orf76, WAS, AC093142.2, RAB7B, CNIH4, CXCL5, RP11-624L12.1, SERPINA1, PHAX,
NANOGNB, STAMBP, USP15, WIPF3, C19orf38, CLEC5A, ZNF438, RP11-812I20.2, SPP1, RP11-48B14.1, HCLS1, KRABD1, CEP162, CEP15, CCR1, CD84, RESF1, RP11-78H18.2, RP11-460N11.2, CFHR1, RP11-294O2.1, GCSAML, CBLN2, MEIKIN, ADAM29,
ALDH8A1, ABRACL, SEC62, CPVL, KRT18P59, F2RL2, CHURC1, RP1-140K8.2, HRH4, FSD1L, MTCO1P25, VTI1A, TMEM170A, PSMA2, GOLGA6L22, MSNP1, UBE3D, MTND6P4, GAB3, BTF3L4, ZNF117, MED31, CTD-2192J16.15, RPL21P5, NEK3,
LRRC69, CSTB, ARHGAP15, PPIL4, RP11-466F5.9, RPL31P11, OFD1, DNAJC25-GNG10, RP11-864G5.1, SCAPER, UNC13C, AC006386.1, AC012005.1, TPRKB, RP4-641G12.4, HLA-DRB3, RPL34P18, RP11-383G10.3, DENND2D, AC005480.1, TNIP3, RP11-330L19.2, RPL26P37, ZBTB8OSP2, AIF1,
MTHFD2L, H3-5, ZNG1A, SLC52A3, GTF3C6, STX7, RP11-26H16.1, RPS3AP49, LCMT2, LYRM1, NDUFA5, RP5-961K14.2, RPL21P23, NAGK, RP5-1174J21.2, CNTD1, CDK7, MSL3, SCFD1, TERF1P5, IGSF6, RPS6P16, EXOC1, ATP1B4, DLEU7

Transcription factor: MYNN (myoneurin)
